triglyceride catabolic process
Xenopus tropicalis, Gene Ontology annotations

The chemical reactions and pathways resulting in the breakdown of a triglyceride, any triester of glycerol.

Identifier: GO:0019433
Synonyms: triacylglycerol catabolic process; triacylglycerol catabolism; triglyceride breakdown; triglyceride catabolism; triglyceride degradation
Parent terms: is a triglyceride metabolic process; is a acylglycerol catabolic process
Aspect: biological process
Evidence codes: IBA biological aspect of ancestor; IEA electronic annotation

Genes annotated directly (2):
- lipe (lipase, hormone-sensitive): acts upstream of or within, IEA | involved in, IBA
- lpl (lipoprotein lipase): acts upstream of or within, IEA | involved in, IBA

Genes annotated directly: involved in, IBA (16):
- LOC100486161 (pancreatic triacylglycerol lipase)
- pnliprp1 (pancreatic lipase-related protein 1)
- pnliprp3 (pancreatic lipase-related protein 3)
- lipc (lipase C, hepatic type)
- lipg (lipase, endothelial)
- pnpla4 (patatin like phospholipase domain containing 4)
- LOC100487482 (pancreatic triacylglycerol lipase)
- pnpla2 (patatin like phospholipase domain containing 2)
- LOC100486017 (pancreatic triacylglycerol lipase)
- pnpla3 (patatin like phospholipase domain containing 3)
- pnliprp2 (pancreatic lipase-related protein 2)
- pnlip (pancreatic lipase)
- LOC100488279 (pancreatic triacylglycerol lipase)
- pnpla1 (patatin like phospholipase domain containing 1)
- LOC394967 (pancreatic lipase)
- LOC100489174 (pancreatic lipase-related protein 2)
